CREB3L3 (cAMP responsive element binding protein 3 like 3)
Homo sapiens, ChEA3 tissue library, muscle

Content: genes co-expressed with the factor in samples of this tissue

Co-expressed genes (300):
ENPP7, ALDOB, RP11-400G3.5, GSTA7P, YPEL5P3, SLC2A7, AC015922.5, SETP7, RP11-339F13.2, RP11-435I10.5, UGT1A9, ABHD17AP4, RP11-644F5.15, HBZP1, SDR42E2, CH17-39B16.2, RNF126P1, TM4SF4, XXBAC-B33L19.15, CHCHD3P3, RP11-638L3.4, RP11-613M5.1, KRT28, HNRNPCL4, TRBV30,
MIA-RAB4B, RBM43P1, HMGB3P2, RP11-795H16.2, CGA, RP11-382N13.3, AC092066.6, IFITM5, RPS3AP33, SUMO1P4, CALR3, PKD2L1, AP001258.5, CXCL17, CTD-2006C1.10, MEP1B, SOX1, GBA3, UGT1A10, RP11-290H9.2, DDX11L16, C7orf33, RP11-727F15.14, U91328.2, AC255093.1,
RFPL4AP6, SLC6A19, EEF1E1-BLOC1S5, RP11-108O10.8, CSH1, GRK1, CTD-2561J22.3, HNRNPA3P11, FCGR2A, RP11-540D14.8, CFAP210, RP11-453E17.4, HNRNPA1P12, PGC, SLFN14, WDR38, HNRNPA1P15, RPL7P46, HAUS6P3, RP11-305B6.1, ZNF324B, ANKRD66, ZGPAT, RP11-54F2.1, RP11-564P9.1,
FKBP6, CH17-270A2.2, POU2F3, TULP1, SETP5, RP11-578F21.2, SPAG6, FASLG, CT55, AC091492.2, AC004386.4, RP5-994D16.12, CTD-2158P22.1, TRAT1, HMGB3P22, CTD-2207L17.1, FSCN1P1, TOP3BP1, KRT17P1, CRH, LIN37, CTD-2006C1.13, RLN2, RP11-167N4.4, DPEP1,
RP11-446E24.4, ELL2P1, RP11-468E2.6, CDHR2, PRG2, DMP1, CPA5, WNT7A, MS4A5, RP11-434D2.9, RP11-54D18.2, CLDND2, BTNL3, C20orf202, ASPDH, APOF, APOB, C10orf62, GNG3, SPATA31F1, DLX6, KCNA6, AC004980.7, GPR21, MMP13,
SP5, SI, LRP2BP, KCNMB2, SUCLG2P2, CTSE, PSG3, RAP2CP1, FAM221B, NF1P10, MRPL37P1, ANGPTL8, CROCC2, H2BC7, RPL37AP1, NAPSA, KISS1, ZBED8, CTD-2647E9.1, MEP1A, CTD-3105H18.16, SLC15A1, GABRA5, ADAMTS7P1, AC104389.1,
RPS2P45, EMX2, PDE6G, ING1, RP11-628J14.1, VSIG8, TNFSF9, CCAR1, AC003002.6, HPGDS, RPL23AP37, FGF4, AHSP, HES7, RP11-170M17.2, PROCA1, LNP1, H2BC15, C9orf43, H4C15, LRRC37A6P, RP11-96O20.4, RTL1, LRRC37A9P, ACSL5,
SEPTIN7P9, RP11-886H22.1, KLLN, ABCB5, UBAP2, IGFBP1, LCT, S100P, NEK8, SCUBE2, TUBA5P, CYP3A4, CCDC28A-AS1, CCNL1, SPACA6, RP11-44M6.3, TRAF6, CALY, WBP1, TMEM107, TMC5, HEMGN, RP11-701H24.9, HES1, MCEMP1,
PHOSPHO1, H2BC6, C12orf57, SLC7A5P1, NPC1L1, H3C6, DKC1, SERPINC1, H2BC18, RP11-723O4.6, ABCG2, RANBP1, RP11-420K10.1, UST, ZNF628, WRAP53, KIRREL2, PHB1P19, MFSD8, CTC1, RP11-606M12.1, RPL21, RBMX, LYPD4, COG8,
ORM1, H2BC8, NOP58, CTD-2027I19.2, SPMIP6, CSKMT, RP1-317E23.6, BLTP3A, GNL3, NPM1P14, CTD-2554C21.1, TRO, LGMNP1, PRKCG, ING4, PMS2P7, CCDC87, DBP, EIF4A2, RUNDC3A, SUGP1, H2AC17, CYB5D2, MINDY4, LGALS17A,
H4C16, PRPF3, MAGED4, LRRC37A, SOWAHA, CDC5L, ZNF132, PTPRR, HNF4G, GCM1, HOXD4, PUS1, SPP1, SLC39A4, AC112497.1, PSG1, HSD17B1P1, MYO1A, ARIH2OS, METTL14, CEP83, KCNK17, PBLD, TCEAL5, GSC,
PRAP1, SLU7, SNHG33, SULT1C4, METTL15, C2orf42, REM2, AGTR2, USP43, ATP6V1C2, SCAND3, AC083899.1, NLRP11, VILL, ZIC4, APOA1, CALML4, RIBC2, NOP56, H3C10, BPIFB9P, ZBED2, IWS1, MTTP, DDX39B
